resistant to bioactive compound
Caenorhabditis elegans, WormBase phenotype annotations

Animals fail to respond to the concentration of a bioactive compound that elicits a response in control animals. Alternatively, animals require increased concentration or longer exposure to this compound to elicit the response compared to control animals.  A bioactive compound is a chemical found in small amounts in organisms or, synthetically produced, that has effects on biological processes in another organism.

Identifier: WBPhenotype:0002382
Parent terms: is a chemical resistant

Genes whose perturbation gives this phenotype (14):
- alh-6 (Aldehyde dehydrogenase domain-containing protein;L-glutamate gamma-semialdehyde dehydrogenase): (allele) WBPaper00041713; (RNAi) WBPaper00041713
- C15F1.13 (ncRNA): (allele) WBPaper00048427
- daf-2 (Insulin-like receptor subunit beta;Protein kinase domain-containing protein;receptor protein-tyrosine kinase): (allele) WBPaper00045930
- dld-1 (Dihydrolipoyl dehydrogenase, mitochondrial): (allele) WBPaper00041713; (RNAi) WBPaper00041713
- dpt-1 (Dipeptidyl peptidase 3): (allele) WBPaper00048427
- prdx-2 (Peroxiredoxin prdx-2): (allele) WBPaper00048427
- prdx-3 (putative peroxiredoxin prdx-3): (allele) WBPaper00048427
- snb-1 (Synaptobrevin-1): (allele) WBPaper00048427
- snt-1 (C2 domain-containing protein;Synaptotagmin-1): (allele) WBPaper00048427
- sod-1 (Superoxide dismutase): (allele) WBPaper00048427
- sod-2 (Superoxide dismutase): (allele) WBPaper00048427
- unc-10 (Rab-3-interacting molecule unc-10): (allele) WBPaper00048427
- unc-18 (Acetylcholine regulator unc-18): (allele) WBPaper00048427
- unc-26 (Synaptojanin): (allele) WBPaper00048427
